# corticospinal neuron axon guidance (GO:0021966)

Organism: Homo sapiens
Source: miEAA, GO Annotations indirect mature

microRNAs (11):
hsa-miR-136-3p, hsa-miR-210-3p, hsa-miR-296-3p, hsa-miR-335-5p, hsa-miR-4632-3p, hsa-miR-4755-3p, hsa-miR-6752-3p, hsa-miR-6785-3p, hsa-miR-6801-3p, hsa-miR-6810-3p, hsa-miR-6846-3p
